bile duct proliferation
Homo sapiens, Harmonizome dataset HPO Gene-Disease Associations

Proliferative changes of the bile ducts. (Human Phenotype Ontology, HP_0001408)

Link: http://compbio.charite.de/hpoweb/showterm?id=HP:0001408
Set type: phenotype
Association: gene-phenotype associations by mapping disease genes to disease phenotypes
Measurement: association by data aggregation

Genes (9):
PHKG2 NPHP3 HSD17B4 RPGRIP1L POLG MKS1 TMEM216 ABCB4 TMEM67
